Organism: Homo sapiens
Source: Harmonizome dataset DISEASES Text-mining Gene-Disease Association Evidence Scores
Set type: disease
Association: gene-disease associations from automated text-mining of biomedical literature
Measurement: association by text-mining

Genes (12):
PNLIP, CELA1, CELA3B, PRSS1, USF2, CBLIF, ATP4A, ATP12A, CTSB, GHRL, CCK, TAC1

Gene set: pancreatic steatorrhea
